Organism: Saccharomyces cerevisiae S288C
Source: Gene Ontology annotations
Aspect: biological process
Evidence codes: IBA biological aspect of ancestor; IMP mutant phenotype; IPI physical interaction

Genes annotated directly (2):
- ATG10 (E2-like conjugating enzyme): involved in, IMP PMID:10508157; IPI with ATG12 PMID:10508157; IPI with ATG7 PMID:10508157; IMP PMID:9759731
- ATG7 (Atg7p): involved in, IMP PMID:10233150; IBA

Further genes annotated to more specific terms (139):
AMA1, AOS1, APC1, APC11, APC2, APC4, APC5, APC9, APJ1, ASI1, ASI3, ASR1, ATS1, BRE1, BUL1, BUL2, CDC16, CDC20, CDC23, CDC26, CDC27, CDC34, CDC36, CDC4, CDC53,
CST9, CUL3, DAS1, DCN1, DEF1, DIA2, DMA1, DMA2, DOC1, DSC2, DSC3, ELP2, ELP6, ETP1, FAP1, FYV10, GMC2, GPB1, GRR1, HEL1, HEL2, HRD1, HRT1, HRT3, HUL4,
HUL5, IPA1, IRC20, ITT1, LEE1, LUG1, MAG2, MDM30, MET30, MMS2, MMS21, MND2, MOT2, MPE1, MUB1, NAM7, NCS2, NCS6, NFI1, NOT3, NOT5, PEX10, PEX12, PEX2, PEX4,
PFU1, PIB1, PRP19, RAD18, RAD28, RAD5, RAD6, RCR1, RFA1, RFA2, RFA3, RKR1, RMD5, RPL40A, RPL40B, RPS31, RSP5, RTT101, RUB1, SAF1, SAN1, SIZ1, SKP1, SKP2, SLX5,
SLX8, SMT3, SPO16, SPO22, SSA1, SSM4, SWM1, TOM1, TUL1, UBA1, UBA2, UBA3, UBA4, UBC1, UBC11, UBC12, UBC13, UBC4, UBC5, UBC6, UBC7, UBC8, UBC9, UBI4, UBR1,
UBR2, UBS1, UBX3, UCC1, UFD2, UFD4, UFO1, ULA1, UPF3, URE2, URM1, WSS1, YDR131C, ZIP2

GO term: protein modification by small protein conjugation
A protein modification process in which one or more groups of a small protein, such as ubiquitin or a ubiquitin-like protein, are covalently attached to a target protein.
Identifier: GO:0032446
Parent terms: is a protein modification by small protein conjugation or removal
Child terms with annotated genes: protein ubiquitination (113); protein sumoylation (15); protein urmylation (7); protein neddylation (6)
